# Nodal Signaling Pathway WP341

Organism: Danio rerio
Source: FishEnrichr library WikiPathways 2018
Set type: genes taking part in a curated pathway

Genes (76):
- acvr1ba (activin A receptor type 1Ba)
- atp6v1h (ATPase H+ transporting V1 subunit H)
- ba2
- bambia (BMP and activin membrane bound inhibitor a)
- dap (death associated protein)
- dharma (dharma)
- erh (ERH mRNA splicing and mitosis factor)
- foxa2 (forkhead box A2)
- foxg1a (forkhead box G1a)
- foxh1 (forkhead box H1)
- gata5 (GATA binding protein 5)
- guk1b (guanylate kinase 1b)
- hbba1 (hemoglobin, beta adult 1)
- hmgb1a (high mobility group box 1a)
- hoxc6a (homeobox C6a)
- jun (Jun proto-oncogene, AP-1 transcription factor subunit)
- junba (JunB proto-oncogene, AP-1 transcription factor subunit a)
- junbb (JunB proto-oncogene, AP-1 transcription factor subunit b)
- lef1 (lymphoid enhancer binding factor 1)
- lft1 (lefty1)
- lft2 (lefty2)
- lhx1a (LIM homeobox 1a)
- mapk1 (mitogen-activated protein kinase 1)
- mapk3 (mitogen-activated protein kinase 3)
- mitfa (melanocyte inducing transcription factor a)
- mixl1 (Mix paired-like homeobox)
- mpz (myelin protein zero)
- myod1 (myogenic differentiation 1)
- naca (nascent polypeptide associated complex subunit alpha)
- ndr2 (nodal-related 2)
- nfkb1 (nuclear factor of kappa light polypeptide gene enhancer in B-cells 1)
- nfkb2 (nuclear factor of kappa light polypeptide gene enhancer in B-cells 2 (p49/p100))
- noto (notochord homeobox)
- or30bt4 (odorant receptor, family 30, subfamily BT, member 4)
- or30bw1 (odorant receptor, family 30, subfamily BW, member 1)
- pax6a (paired box 6a)
- pcdh8.1 (protocadherin 8, tandem duplication 1)
- pdcb (phosducin b)
- plp1b (proteolipid protein 1b)
- ptprna (protein tyrosine phosphatase receptor type Na)
- puf60b (poly-U binding splicing factor b)
- rpe65a (retinoid isomerohydrolase RPE65 a)
- rtn1b (reticulon 1b)
- runx2a (RUNX family transcription factor 2a)
- runx3 (RUNX family transcription factor 3)
- shha (sonic hedgehog signaling molecule a)
- si:dkey-174m14.3 (si:dkey-174m14.3)
- skib (SKI proto-oncogene b)
- slc52a2 (solute carrier family 52 member 2)
- slc6a1b (solute carrier family 6 member 1b)
- smad1 (SMAD family member 1)
- smad2 (SMAD family member 2)
- smad3a (SMAD family member 3a)
- smad3b (SMAD family member 3b)
- smad4a (SMAD family member 4a)
- smad5 (SMAD family member 5)
- smad6a (SMAD family member 6a)
- smad7 (SMAD family member 7)
- sox17 (SRY-box transcription factor 17)
- sox32 (SRY-box transcription factor 32)
- sri (sorcin)
- stat1a (signal transducer and activator of transcription 1a)
- stat3 (signal transducer and activator of transcription 3 (acute-phase response factor))
- sult2st1 (sulfotransferase family 2, cytosolic sulfotransferase 1)
- taf5l (TAF5-like RNA polymerase II, p300/CBP-associated factor (PCAF)-associated factor)
- tbx16 (T-box transcription factor 16)
- tbxta (T-box transcription factor Ta)
- tcf7 (transcription factor 7)
- tcf7l1a (transcription factor 7 like 1a)
- tcf7l1b (transcription factor 7 like 1b)
- tgif1 (TGFB-induced factor homeobox 1)
- ube2d1b (ubiquitin-conjugating enzyme E2D 1b)
- vamp2 (vesicle-associated membrane protein 2)
- ved (ventrally expressed dharma/bozozok antagonist)
- ventx (VENT homeobox)
- vox (ventral homeobox)
